# indocyanine green BOSS

Organism: Homo sapiens
Source: Enrichr library DSigDB
Set type: genes related to a drug: targets, kinase assay hits, perturbation signatures and literature links
Resource: http://tanlab.ucdenver.edu/DSigDB/DSigDBv1.0/

Genes (61):
- ALB (albumin)
- TACC3 (transforming acidic coiled-coil containing protein 3)
- CFH (complement factor H)
- RPE (ribulose-5-phosphate-3-epimerase)
- NOC2L (NOC2 like nucleolar associated transcriptional repressor)
- VEGFA (vascular endothelial growth factor A)
- PLA2G1B (phospholipase A2 group IB)
- RASGRF1 (Ras protein specific guanine nucleotide releasing factor 1)
- KRT8 (keratin 8)
- PCNA (proliferating cell nuclear antigen)
- TNNC1 (troponin C1, slow skeletal and cardiac type)
- CYREN (cell cycle regulator of NHEJ)
- POLH (DNA polymerase eta)
- HERC2 (HECT and RLD domain containing E3 ubiquitin protein ligase 2)
- MCL1 (MCL1 apoptosis regulator, BCL2 family member)
- PLA2G7 (phospholipase A2 group VII)
- ABHD5 (abhydrolase domain containing 5, lysophosphatidic acid acyltransferase)
- AFP (alpha fetoprotein)
- EGFR (epidermal growth factor receptor)
- ALDH7A1 (aldehyde dehydrogenase 7 family member A1)
- POLI (DNA polymerase iota)
- PAFAH2 (platelet activating factor acetylhydrolase 2)
- PLXNA3 (plexin A3)
- ATG4B (autophagy related 4B cysteine peptidase)
- IDE (insulin degrading enzyme)
- CYGB (cytoglobin)
- DNMT1 (DNA methyltransferase 1)
- CDT1 (chromatin licensing and DNA replication factor 1)
- ARMS2 (age-related maculopathy susceptibility 2)
- TNF (tumor necrosis factor)
- IL1B (interleukin 1 beta)
- RUNX2 (RUNX family transcription factor 2)
- KRT19 (keratin 19)
- KDM4A (lysine demethylase 4A)
- CRHR2 (corticotropin releasing hormone receptor 2)
- HYCC1 (hyccin PI4KA lipid kinase complex subunit 1)
- KRT18 (keratin 18)
- SUMO1 (small ubiquitin like modifier 1)
- POLK (DNA polymerase kappa)
- IL6 (interleukin 6)
- F9 (coagulation factor IX)
- CRHBP (corticotropin releasing hormone binding protein)
- NR2E3 (nuclear receptor subfamily 2 group E member 3)
- RHO (rhodopsin)
- WRN (WRN RecQ like helicase)
- GSTO1 (glutathione S-transferase omega 1)
- PPP1CA (protein phosphatase 1 catalytic subunit alpha)
- PLIN5 (perilipin 5)
- TNNT2 (troponin T2, cardiac type)
- BCL2L1 (BCL2 like 1)
- CYP2C8 (cytochrome P450 family 2 subfamily C member 8)
- FEN1 (flap structure-specific endonuclease 1)
- TNNI3 (troponin I3, cardiac type)
- OXA1L (OXA1L mitochondrial inner membrane insertase)
- NFKBIL1 (NFKB inhibitor like 1)
- AATF (apoptosis antagonizing transcription factor)
- SLN (sarcolipin)
- ADRB2 (adrenoceptor beta 2)
- PLXNA2 (plexin A2)
- HBB (hemoglobin subunit beta)
- ARNT (aryl hydrocarbon receptor nuclear translocator)
